Organism: Homo sapiens
Source: Human Phenotype Ontology gene annotations

Genes with this phenotype in their diseases (8):
- ASH1L (ASH1 like histone lysine methyltransferase): intellectual developmental disorder, autosomal dominant 52 (OMIM:617796, 1/1)
- CD46 (CD46 molecule): HELLP syndrome (ORPHA:244242, frequent)
- CFH (complement factor H): HELLP syndrome (ORPHA:244242, frequent)
- CFI (complement factor I): HELLP syndrome (ORPHA:244242, frequent)
- HELLPAR (HELLP associated long non-coding RNA): HELLP syndrome (ORPHA:244242, frequent)
- MYT1L (myelin transcription factor 1 like): MYT1L-related developmental delay-intellectual disability-obesity syndrome (ORPHA:647799, occasional)
- NR3C2 (nuclear receptor subfamily 3 group C member 2): pseudohyperaldosteronism type 2 (OMIM:605115)
- SPTBN1 (spectrin beta, non-erythrocytic 1): developmental delay, impaired speech, and behavioral abnormalities (OMIM:619475, 1/29)

Phenotype: Maternal hypertension
Increased blood pressure during a pregnancy.
Identifier: HP:0008071
Parent terms: is a Toxemia of pregnancy
